Organism: Homo sapiens
Source: Enrichr library BioPlex 2017
Set type: proteins that physically interact with the named protein or belong to its complex
Resource: http://bioplex.hms.harvard.edu/

Genes (13):
ATP2B2 GDPD1 CCL5 FAM171B SCN2B LGALS8 OCLN PVR LAMP1 SNX27 VSIG1 SLC15A1 TMEM89

Set: C4A
